# EXTL3

Organism: Homo sapiens
Source: miEAA, NPInter mature

microRNAs (50):
hsa-miR-10b-3p, hsa-miR-124-3p, hsa-miR-125b-5p, hsa-miR-1306-3p, hsa-miR-130a-3p, hsa-miR-136-3p, hsa-miR-144-3p, hsa-miR-148b-3p, hsa-miR-152-3p, hsa-miR-154-3p, hsa-miR-15b-5p, hsa-miR-16-1-3p, hsa-miR-186-3p, hsa-miR-195-3p, hsa-miR-196b-3p, hsa-miR-200b-5p, hsa-miR-200c-3p, hsa-miR-216a-3p, hsa-miR-218-1-3p, hsa-miR-23a-3p, hsa-miR-23b-3p, hsa-miR-23c, hsa-miR-27b-3p, hsa-miR-3140-3p, hsa-miR-323a-3p,
hsa-miR-342-3p, hsa-miR-363-3p, hsa-miR-367-3p, hsa-miR-3681-3p, hsa-miR-369-3p, hsa-miR-374c-5p, hsa-miR-424-5p, hsa-miR-4289, hsa-miR-429, hsa-miR-4314, hsa-miR-488-3p, hsa-miR-497-3p, hsa-miR-500a-3p, hsa-miR-503-3p, hsa-miR-508-3p, hsa-miR-520a-3p, hsa-miR-525-3p, hsa-miR-548c-3p, hsa-miR-582-3p, hsa-miR-608, hsa-miR-655-3p, hsa-miR-670-5p, hsa-miR-7-2-3p, hsa-miR-892b, hsa-miR-92a-2-5p
